Organism: Homo sapiens
Source: DisGeNET, all sources
Class: Disease or Syndrome

Score below 0.1, mostly text-mined (7):
- TNF (tumor necrosis factor)
- LRBA (LPS responsive beige-like anchor protein)
- HSD11B1 (hydroxysteroid 11-beta dehydrogenase 1)
- ICAM1 (intercellular adhesion molecule 1)
- IL1A (interleukin 1 alpha)
- IL4 (interleukin 4)
- AIM2 (absent in melanoma 2)

Disease: Chronic polyarthritis
UMLS: C1735378
